Human adenovirus B3: curated Gene Ontology annotations
Source: UniProt-GOA
Evidence codes: IDA direct assay; IPI physical interaction

protein binding (molecular function, GO:0005515)
- L5 (Fiber protein): enables, IPI with UniProtKB:Q14126 PMID:29849084; enables, IPI with UniProtKB:Q14126 PMID:30862836
- E1A (Early E1A protein): enables, IPI with UniProtKB:Q01860 PMID:11099378; enables, IPI with UniProtKB:P25490 PMID:7853498

protein dimerization activity (molecular function, GO:0046983)
- L5: enables, IDA PMID:29849084
